# retinal cone cell

Organism: Danio rerio
Source: Alliance of Genome Resources curated wild-type expression
Aspect: zebrafish anatomy

One of the two photoreceptor cell types in the vertebrate retina. In cones the photopigment is in invaginations of the cell membrane of the outer segment. Cones are less sensitive to light than rods, but they provide vision with higher spatial and temporal acuity, and the combination of signals from cones with different pigments allows color vision.

Genes expressed here (73):
- gngt2a (G protein subunit gamma transducin 2a): (Adult, RNA in situ) PMID:25806532
- rp2 (RP2 activator of ARL3 GTPase): (Adult, immunohistochemistry) PMID:21282572; (Adult, immunohistochemistry) PMID:26034134; 1 more
- epb41l5 (erythrocyte membrane protein band 4.1 like 5): (Larval:Day 5, immunohistochemistry) PMID:17092952
- capn5a (calpain 5a): (Adult, RNA in situ) PMID:30029251
- eml1 (EMAP like 1): (Larval:Day 6, immunohistochemistry) PMID:24198367
- crb2b (crumbs cell polarity complex component 2b): (Larval:Days 14-20, immunohistochemistry) PMID:33771456; (Larval:Day 5, immunohistochemistry) PMID:17092952; 2 more
- per3 (period circadian clock 3): (Larval:Day 6, RT-PCR) PMID:18687681
- slc7a14a (solute carrier family 7 member 14a): (Adult, RNA in situ) PMID:31921845
- arr3a (arrestin 3a, retinal (X-arrestin)): (Adult, immunohistochemistry) PMID:34613771; (Adult, immunohistochemistry) PMID:32541022; 8 more
- six6a (SIX homeobox 6a): (Adult, RT-PCR) PMID:30765521
- gamt (guanidinoacetate N-methyltransferase): (Adult, immunohistochemistry) PMID:20409172; (Adult, RNA in situ) PMID:20409172
- rx2 (retinal homeobox gene 2): (Adult, RNA in situ) PMID:10473141
- guca1c (guanylate cyclase activator 1C): (Adult, immunohistochemistry) PMID:32422965; (Adult, immunohistochemistry) PMID:22212098
- cdipt (CDP-diacylglycerol--inositol 3-phosphatidyltransferase (phosphatidylinositol synthase)): (Adult, immunohistochemistry) PMID:21722635
- aipl2: (Adult, RNA in situ) PMID:28378769
- guca1d (guanylate cyclase activator 1d): (Adult, RNA in situ) PMID:18777180
- gngt2b (G protein subunit gamma transducin 2b): (Adult, RNA in situ) PMID:25806532
- crx (cone-rod homeobox): (Larval:Protruding-mouth, RNA in situ) PMID:18816851; (Larval:Protruding-mouth, RNA in situ) PMID:16938888
- slc6a8 (solute carrier family 6 member 8): (Adult, RNA in situ) PMID:20409172
- six6b (SIX homeobox 6b): (Adult, RT-PCR) PMID:30765521
- opn1mw1 (opsin 1 (cone pigments), medium-wave-sensitive, 1): (Larval:Day 5, immunohistochemistry) PMID:20797688; (Larval:Day 4, immunohistochemistry) PMID:17360570; 2 more
- opn1lw2 (opsin 1 (cone pigments), long-wave-sensitive, 2): (Adult, RT-PCR) PMID:27821066
- kif17 (kinesin family member 17): (Adult, immunohistochemistry) PMID:18304522
- rx1 (retinal homeobox gene 1): (Adult, RNA in situ) PMID:10473141; (Juvenile:Days 45-89, RNA in situ) PMID:16872490; 2 more
- clocka (clock circadian regulator a): (Larval:Day 6, RT-PCR) PMID:18687681
- pcdh15b (protocadherin-related 15b): (Larval:Day 5, immunohistochemistry) PMID:41995082; (Adult, immunohistochemistry) PMID:41995082; 2 more
- pitpnb (phosphatidylinositol transfer protein, beta): (Adult, immunohistochemistry) PMID:20545905; (Larval:Protruding-mouth, immunohistochemistry) PMID:20545905
- ift88 (intraflagellar transport 88 homolog): (Larval:Day 5, immunohistochemistry) PMID:24392132; (Adult, immunohistochemistry) PMID:18304522
- pde6c (phosphodiesterase 6C, cGMP-specific, cone, alpha prime): (Adult, RT-PCR) PMID:31855667; (Adult, RT-PCR) PMID:27821066; 1 more
- dre-mir-96 (microRNA 96): (Larval:Day 5, RNA in situ) PMID:15919954
- crb3a (crumbs cell polarity complex component 3a): (Larval:Day 5, immunohistochemistry) PMID:17092952
- opn1lw1 (opsin 1 (cone pigments), long-wave-sensitive, 1): (Larval:Day 5, RNA in situ) PMID:23068565; (Larval:Day 6, RT-PCR) PMID:18687681; 6 more
- gnb3b (G protein subunit beta 3b): (Adult, RNA in situ) PMID:25806532
- dre-mir-183 (microRNA 183): (Larval:Days 7-13, RNA in situ) PMID:15919954; (Larval:Protruding-mouth, RNA in situ) PMID:15919954; 1 more
- six3a (SIX homeobox 3a): (Adult, RT-PCR) PMID:30765521
- ush2a (Usher syndrome 2A (autosomal recessive, mild)): (Adult, immunohistochemistry) PMID:29777677
- otx2b (orthodenticle homeobox 2b): (Larval:Protruding-mouth, RNA in situ) PMID:16938888
- eys (EGF-like photoreceptor maintenance factor): (Adult, immunohistochemistry) PMID:34502064
- pde6hb (phosphodiesterase 6H, cGMP-specific, cone, gamma, paralog b): (Adult, RNA in situ) PMID:27296292; (Adult, RT-PCR) PMID:31855667; 1 more
- get1 (guided entry of tail-anchored proteins factor 1): (Larval:Day 5, expression assay) PMID:26593130
- gjd2b (gap junction protein delta 2b): (Hatching:Pec-fin, RNA-seq) PMID:34083742; (Hatching:Long-pec, RNA-seq) PMID:34083742; 3 more
- cplx4a (complexin 4a): (Larval:Day 5, immunohistochemistry) PMID:20809954
- gnat2 (G protein subunit alpha transducin 2): (Adult, RNA in situ) PMID:25806532; (Larval:Day 5, RT-PCR) PMID:34613771; 7 more
- grk1b (G protein-coupled receptor kinase 1 b): (Adult, RNA in situ) PMID:16787417; (Larval:Day 5, immunohistochemistry) PMID:30372740
- gjd2a: (Hatching:Long-pec, RNA-seq) PMID:34083742; (Larval:Day 4, RNA-seq) PMID:34083742; 3 more
- grk7a (G protein-coupled receptor kinase 7a): (Adult, immunohistochemistry) PMID:22212098; (Larval:Day 5, immunohistochemistry) PMID:30372740; 2 more
- vim (vimentin): (Larval:Day 5, immunohistochemistry) PMID:9860133
- rho (rhodopsin): (Adult, immunohistochemistry) PMID:32569302
- synj1 (synaptojanin 1): (Larval:Days 7-13, immunohistochemistry) PMID:19827152; (Larval:Protruding-mouth, immunohistochemistry) PMID:19827152; 6 more
- crb3b (crumbs cell polarity complex component 3b): (Larval:Day 5, immunohistochemistry) PMID:17092952
- gnat1 (G protein subunit alpha transducin 1): (Adult, RT-PCR) PMID:34813793
- ubap1lb (ubiquitin associated protein 1-like b): (Larval:Protruding-mouth, RNA in situ) PMID:38293907
- pals1b (protein associated with LIN7 1, MAGUK p55 family member b): (Adult, immunohistochemistry) PMID:19834027
- inaa (internexin neuronal intermediate filament protein, alpha a): (Larval:Protruding-mouth, immunohistochemistry) PMID:27159642; (Larval:Days 7-13, immunohistochemistry) PMID:27159642; 4 more
- gucy2d (guanylate cyclase 2D, retinal): (Adult, immunohistochemistry) PMID:23940527
- ctbp2a (C-terminal binding protein 2a): (Larval:Day 5, expression assay) PMID:26593130
- six3b (SIX homeobox 3b): (Adult, RT-PCR) PMID:30765521
- capn5b (calpain 5b): (Adult, RNA in situ) PMID:30029251
- crb2a (crumbs cell polarity complex component 2a): (Larval:Days 7-13, immunohistochemistry) PMID:33771456; (Adult, immunohistochemistry) PMID:33771456; 3 more
- impdh1a (inosine monophosphate dehydrogenase 1a): (Adult, immunohistochemistry) PMID:34813793
- crb1 (crumbs cell polarity complex component 1): (Adult, immunohistochemistry) PMID:32817065; (Larval:Day 5, immunohistochemistry) PMID:17092952
- gatd3l (glutamine amidotransferase class 1 domain containing 3, like): (Adult, immunohistochemistry) PMID:26926452; (Adult, RT-PCR) PMID:34813793; 1 more
- pde6ha (phosphodiesterase 6H, cGMP-specific, cone, gamma, paralog a): (Adult, RT-PCR) PMID:27821066; (Adult, RT-PCR) PMID:27296292; 2 more
- ly6pge (lymphocyte antigen 6 family member pge): (Larval:Protruding-mouth, RNA in situ) PMID:29196253; (Pharyngula:Prim-25, RNA in situ) PMID:29196253; 1 more
- gja8a (gap junction protein alpha 8 paralog a): (Adult, RNA in situ) PMID:27402207; (Adult, immunohistochemistry) PMID:27402207
- ctbp2l (C-terminal binding protein 2, like): (Larval:Day 5, immunohistochemistry) PMID:23658160
- cxxc1b (CXXC finger protein 1b): (Adult, RNA in situ) PMID:34613771; (Larval:Protruding-mouth, RNA in situ) PMID:16197938
- opn1mw2 (opsin 1 (cone pigments), medium-wave-sensitive, 2): (Adult, RNA in situ) PMID:34613771; (Adult, RT-PCR) PMID:30765521
- neurod1 (neuronal differentiation 1): (Larval:Protruding-mouth, RNA in situ) PMID:18816851; (Larval:Protruding-mouth, RNA in situ) PMID:16938888
- slc1a2a (solute carrier family 1 member 2a): (Adult, immunohistochemistry) PMID:28612046
- opn1sw1 (opsin 1 (cone pigments), short-wave-sensitive 1): (Larval:Day 5, RNA in situ) PMID:34613771; (Larval:Day 5, RNA in situ) PMID:28855254; 9 more
- arr3b (arrestin 3b, retinal (X-arrestin)): (Larval:Day 5, immunohistochemistry) PMID:21299656; (Larval:Day 5, RNA in situ) PMID:34613771; 1 more
- opn1sw2 (opsin 1 (cone pigments), short-wave-sensitive 2): (Larval:Day 4, immunohistochemistry) PMID:17360570; (Larval:Day 5, immunohistochemistry) PMID:19179291; 10 more

Further genes annotated to more specific terms (10):
foxq2 grk7b grm6a grm6b rcvrn3 samd7 six7 syt5a tbx2b thrb

Identifier: ZFA:0009262
Synonyms: retinal cone cells
Parent terms: is a eye photoreceptor cell
Child terms with annotated genes: long double cone cell (12); short double cone cell (12); long single cone cell (11); short single cone cell (12)
